Set: MP:0002100 abnormal tooth morphology
Species: Mus musculus
Database: Enrichr library MGI Mammalian Phenotype 2017
Set type: genes associated with a phenotype

Genes (59):
- Adam23 (a disintegrin and metallopeptidase domain 23)
- Akap9 (A kinase anchor protein 9)
- Ambn (ameloblastin)
- Amelx (amelogenin, X-linked)
- Bbx (bobby sox HMG box containing)
- Bmp7 (bone morphogenetic protein 7)
- Cdkn1a (cyclin dependent kinase inhibitor 1A)
- Cdkn1b (cyclin dependent kinase inhibitor 1B)
- Chd1 (chromodomain helicase DNA binding protein 1)
- Dspp (dentin sialophosphoprotein)
- Eda (ectodysplasin-A)
- Edar (ectodysplasin-A receptor)
- Edaradd (EDAR associated via death domain)
- Enam (enamelin)
- Evc (EvC ciliary complex subunit 1)
- Exoc3l2 (exocyst complex component 3-like 2)
- Fam20c (FAM20C, golgi associated secretory pathway kinase)
- Fgf10 (fibroblast growth factor 10)
- Gfpt2 (glutamine fructose-6-phosphate transaminase 2)
- Gja1 (gap junction protein, alpha 1)
- Hipk2 (homeodomain interacting protein kinase 2)
- Hoxb1 (homeobox B1)
- Hoxb8 (homeobox B8)
- Itch (itchy, E3 ubiquitin protein ligase)
- Itga11 (integrin alpha 11)
- Kat14 (lysine acetyltransferase 14)
- Lamb3 (laminin, beta 3)
- Lrp4 (low density lipoprotein receptor-related protein 4)
- Lrrk1 (leucine-rich repeat kinase 1)
- Ltbp1 (latent transforming growth factor beta binding protein 1)
- Map3k11 (mitogen-activated protein kinase kinase kinase 11)
- Mecp2 (methyl CpG binding protein 2)
- Mmp20 (matrix metallopeptidase 20 (enamelysin))
- Msx1 (msh homeobox 1)
- Ncoa3 (nuclear receptor coactivator 3)
- Nfe2l2 (nuclear factor, erythroid derived 2, like 2)
- Ngfr (nerve growth factor receptor (TNFR superfamily, member 16))
- Nsun2 (NOL1/NOP2/Sun domain family member 2)
- Pax9 (paired box 9)
- Pbx3 (pre B cell leukemia homeobox 3)
- Pitx2 (paired-like homeodomain transcription factor 2)
- Postn (periostin, osteoblast specific factor)
- Ptpn9 (protein tyrosine phosphatase, non-receptor type 9)
- Rbbp7 (retinoblastoma binding protein 7, chromatin remodeling factor)
- Rhobtb3 (Rho-related BTB domain containing 3)
- Rps6ka3 (ribosomal protein S6 kinase A3)
- Setd5 (SET domain containing 5)
- Sh3pxd2b (SH3 and PX domains 2B)
- Sirt1 (sirtuin 1)
- Slc25a21 (solute carrier family 25 (mitochondrial oxodicarboxylate carrier), member 21)
- Slc6a3 (solute carrier family 6 (neurotransmitter transporter, dopamine), member 3)
- Sostdc1 (sclerostin domain containing 1)
- Sox3 (SRY (sex determining region Y)-box 3)
- Sp3 (trans-acting transcription factor 3)
- Sp6 (trans-acting transcription factor 6)
- Sparc (secreted acidic cysteine rich glycoprotein)
- Tgfb1 (transforming growth factor, beta 1)
- Uros (uroporphyrinogen III synthase)
- Wsb2 (WD repeat and SOCS box-containing 2)
